Organism: Caenorhabditis elegans
Source: WormBase phenotype annotations

Genes whose perturbation gives this phenotype (2):
- rgs-3 (RGS domain-containing protein;Regulator of G-protein signaling rgs-3): (allele) WBPaper00028963
- heri-1 (Chromo domain-containing protein): (allele) WBPaper00028963

Phenotype: nose touch hypersensitive
Animals tend to initiate a response more often, compared to control, after nose-on collisions with an object. In C. elegans, animals initiate backwards movement in response to nose touch.
Identifier: WBPhenotype:0001436
Parent terms: is a nose touch variant
